Compounds and their targets, DGIdb
Organism: Homo sapiens

PIMURUTAMAB: EGFR (inhibitor; ChEMBL)
THELIATINIB: EGFR (inhibitor; ChEMBL)
MOBOCERTINIB SUCCINATE: EGFR (inhibitor; ChEMBL)
RG-7160: EGFR (inhibitor; ChEMBL)
EPITINIB: EGFR (inhibitor; ChEMBL)
PF-06459988: EGFR (inhibitor; ChEMBL)
GC1118: EGFR (inhibitor; ChEMBL)
OSIMERTINIB MESYLATE: EGFR (inhibitor; ChEMBL)
ALFLUTINIB: EGFR (inhibitor; ChEMBL)
AZD-3759: EGFR (inhibitor; ChEMBL)
TOMUZOTUXIMAB: EGFR (inhibitor; ChEMBL)
MODOTUXIMAB: EGFR (inhibitor; ChEMBL)
SIMOTINIB: EGFR (inhibitor; ChEMBL)
PKI166: EGFR (inhibitor; ChEMBL, DTC, GuideToPharmacology)
MAVELERTINIB: EGFR (inhibitor; ChEMBL, GuideToPharmacology)
AUMOLERTINIB: EGFR (inhibitor; ChEMBL, GuideToPharmacology)
ZIPALERTINIB: EGFR (inhibitor; ChEMBL, GuideToPharmacology)
PYROTINIB: EGFR (inhibitor; ChEMBL, GuideToPharmacology); ERBB2 (inhibitor; ChEMBL, GuideToPharmacology)
ICOTINIB: EGFR (inhibitor; ChEMBL, GuideToPharmacology, MyCancerGenome, MyCancerGenomeClinicalTrial, TALC); CYP2C19 (PharmGKB)
PELITINIB: EGFR (inhibitor; ChEMBL, GuideToPharmacology, MyCancerGenome, TALC, TTD); ERBB2 (inhibitor; MyCancerGenome, TALC); ERBB4 (inhibitor; MyCancerGenome, TALC)
NAZARTINIB: EGFR (inhibitor; ChEMBL, GuideToPharmacology, TTD)
ALLITINIB: EGFR (inhibitor; ChEMBL, GuideToPharmacology, TTD); ERBB2 (inhibitor; ChEMBL, GuideToPharmacology); ERBB4 (inhibitor; GuideToPharmacology)
MATUZUMAB: EGFR (inhibitor; ChEMBL, TALC, TTD)
ZALUTUMUMAB: EGFR (inhibitor; ChEMBL, TALC, TTD, TdgClinicalTrial)
FUTUXIMAB: EGFR (inhibitor; ChEMBL, TTD)
NERATINIB MALEATE: EGFR (inhibitor; ChEMBL, TTD); ERBB2 (inhibitor; ChEMBL, TTD); ERBB4 (inhibitor; ChEMBL)
VARLITINIB: EGFR (inhibitor; ChEMBL, TTD, TdgClinicalTrial); ERBB2 (inhibitor; ChEMBL, TTD, TdgClinicalTrial)
PD 174265: EGFR (inhibitor; DTC, GuideToPharmacology)
DOSIMERTINIB: EGFR (inhibitor; GuideToPharmacology)
AZ5104: EGFR (inhibitor; GuideToPharmacology)
EXAMPLE 10 [CN110740999A]: EGFR (inhibitor; GuideToPharmacology)
COMPOUND 18J [PMID: 35446588]: EGFR (inhibitor; GuideToPharmacology)
COMPOUND 52 [PMID: 36749735]: EGFR (inhibitor; GuideToPharmacology)
CH7233163: EGFR (inhibitor; GuideToPharmacology)
EGFR INHIBITOR: EGFR (inhibitor; GuideToPharmacology)
TIGOZERTINIB: EGFR (inhibitor; GuideToPharmacology)
JBJ-04-125-02: EGFR (inhibitor; GuideToPharmacology)
PD 158780: EGFR (inhibitor; GuideToPharmacology)
MS39: EGFR (inhibitor; GuideToPharmacology)
COMPOUND 56 [PMID: 8568816]: EGFR (inhibitor; GuideToPharmacology)
